Relations of Homo sapiens AACS in curated interaction databases, through Pathway Commons

AACS interacts with ADISSP (BioGRID) [PMID 35831314]; ARFIP1 (BioGRID) [PMID 26344197]; ASNS (BioGRID) [PMID 35831314]; BLMH (BioGRID) [PMID 35831314]; CACNG1 (BioGRID) [PMID 33961781]; CASP4 (BioGRID) [PMID 35831314]; CLIC4 (BioGRID) [PMID 35831314]; CMTM5 (IntAct/BioGRID) [PMID 25416956]; CMTR2 (BioGRID) [PMID 35831314]; CYP2C18 (BioGRID) [PMID 33961781]; DNAJC17 (BioGRID) [PMID 35831314]; EEF1AKMT3 (BioGRID) [PMID 33961781]; HARS1 (BioGRID) [PMID 35831314]; PLEKHA4 (BioGRID) [PMID 31091453]; PSG11 (BioGRID) [PMID 33961781]; SEPHS1 (BioGRID) [PMID 35831314]; STAT6 (BioGRID) [PMID 26344197]; TRIM25 (BioGRID) [PMID 29117863]; TRIM67 (BioGRID) [PMID 36215168]; TSG101 (BioGRID) [PMID 26344197]; UNC13D (BioGRID) [PMID 26344197].